PD134383
Homo sapiens, Probes & Drugs

Targets (5):
- PIK3R1 (phosphoinositide-3-kinase regulatory subunit 1): biochemical pActivity 7.03
- PIK3CD (phosphatidylinositol-4,5-bisphosphate 3-kinase catalytic subunit delta): biochemical pActivity 7.03
- PIK3CB (phosphatidylinositol-4,5-bisphosphate 3-kinase catalytic subunit beta): biochemical pActivity 7.05
- PIK3CA (phosphatidylinositol-4,5-bisphosphate 3-kinase catalytic subunit alpha): biochemical pActivity 9.41
- PIK3CG (phosphatidylinositol-4,5-bisphosphate 3-kinase catalytic subunit gamma): cellular pActivity 7.35
